Gene set: NUCLEAR BODY
Species: Homo sapiens
Database: Enrichr library COMPARTMENTS Curated 2025
Set type: proteins located in a subcellular compartment
Resource: https://compartments.jensenlab.org/Search

Genes (751):
ARHGAP18 SUMO2 ELF4 FAM193B NCAPG2 HSPA1B IKZF4 FOXO4 GEMIN5 PALB2 MLIP TARBP2 NCAM2 USP28 REPS1 CACTIN STK17A CSF1 SCHIP1 PARK7 ENG RADX RBM4B MAPK7 ALYREF
MAU2 ABL1 THOC7 PHF7 UBOX5 CXXC1 CBX4 PRDM5 GNL3 HIVEP1 SRRM2 PASD1 BCLAF1 VRK1 BPNT2 RAPH1 YARS2 NRDE2 SLF2 PRPF6 FBXL4 TERF1 REXO1 DCANP1 ZNF174
BAZ2A EIF2D IGHMBP2 SRP19 METTL3 RAPGEF5 BRD1 FBL EAF1 MORC3 FAM76B DCLRE1B ZBTB4 EIF4E ZBTB18 ATP8B1 FBXL3 NONO MAPK9 WRN NCOR2 BMP2K TRIM22 SNRNP40 PCNP
SKIL YARS1 CHRNA3 HIPK1 SMC5 JADE1 SETX POLR2D BANP TLE2 DDX17 ZC3H13 TENM2 E4F1 NCBP3 KIF2A PPWD1 PRCC ARRB1 SLC34A1 YME1L1 ATXN2L RBM15 HSF1 OGG1
ORC3 ZNF300 CDK12 IL15 HIRA NAA15 PLAG1 MAML3 AKAP8L SRSF11 NUDT19 WHR1 RFXAP NHS SART1 LSM11 SUGP2 ZNF217 CHEK2 SFMBT2 TOPBP1 SETD1A SNRPD3 UQCC2 SIM2
SMAD6 BCAS2 FNDC1 KLF15 PKN2 CPSF6 NFKBIZ ISG20 STK35 LHPP POU4F2 TCF20 ANKRD2 BASP1 MAGEA11 PRKAA2 HINFP SRSF3 SLTM APBB3 NPAT POU2F3 VTA1 PARG NCOA2
FANCL MED7 SCN1A TELO2 SF3B1 CLIC3 CENPO GLIS2 MINDY1 RNPS1 RAD18 WRAP53 ACIN1 CREB3L4 PAPOLG DDX39A CSTF2 POLR1A HIPK3 COIL SUZ12 TRIP4 GADD45A AP5Z1 RBM14-RBM4
REXO4 RUFY1 CDC25C RBM8A KLHL20 KIF22 ZNF202 BABAM1 RANBP9 TKT NFATC4 PPIG AFDN NUP43 SRSF12 GEMIN7 AFF2 SNRPC ZBTB16 UBE2I RBM39 SCAPER YLPM1 ILRUN SMURF2
LMNA ABRAXAS1 RNF169 DHX36 H1-0 NFATC1 MKI67 INAVA CBX6 SRSF5 TP53 SCAF11 SMN2 MAPT PPP4R3B DDX20 DSN1 SAFB2 POMP LUC7L2 DBF4 SYF2 BLM PCBP1 ZBED1
SPRTN SNURF CENPB TUT1 TRIM8 COMMD3-BMI1 DGCR8 KCTD13 CGAS NUDT9 PRPF40A RBM19 PSKH1 TAB1 TRIM41 VIRMA NR1I2 MAGEA2 DAZAP2 GTF2B ICE1 PRDM15 DKC1 HSPB6 SIRT7
USPL1 DGKQ MTDH NXF1 CHTOP DAXX EXO1 NBR1 ADD1 SRRM1 SURF2 MIA3 CARMIL1 HMG20B NGRN NSMCE2 SQSTM1 NUDT21 ZWINT E2F7 APEX1 RDM1 BDNF WWTR1 MBD4
GATA4 LPXN SNAPC2 HSPA1A ALX1 ZNF470 ACD CNOT7 OBSCN TRIM69 SRSF9 AIPL1 FLYWCH1 RNF34 LAGE3 MEF2C HACE1 ZC3H18 USP7 SH3BP5 DUSP11 AHCTF1 DDX5 CBLL1 SF3A1
LARS1 TREML1 BCL11A AK6 RBM25 SRPK1 KLHDC2 SMC6 TAF5L HDAC5 ADGRD1 KAZN DCAF7 N4BP1 GEMIN2 ATP6V0A1 PPIH TP53INP1 RAD51 TESK2 GTF2H2C TNFAIP8L2-SCNM1 DDX1 GON4L NR1D1
PNISR ZC3H8 CDK13 SLC2A4RG TSPAN15 UBN1 COPS4 RNF2 RO60 F8A1 PCNA CIITA TONSL NDUFB1 ARTN TP53BP1 DNAAF1 VPS72 DVL2 ZIC2 NEK6 CDK2 INCENP NHP2 GEMIN4
SRRT KCNN4 CWC15 LGALS13 RTEL1 ERBIN SMN1 CHAMP1 TDP2 SPAG5 PARP3 PACSIN2 NOP58 S100PBP PYHIN1 SRSF6 NDUFS3 NOC3L BHLHE40 NFE2 NR4A2 MRPL44 PPP4R3A POLI DOCK1
MCIDAS SRPK2 CSNK1A1 SPTBN4 INPPL1 KLF11 IL16 MYH9 PHF5A NT5C3A ZNF473 RBM27 PQBP1 CDC34 CDYL ICE2 ZCCHC8 TNKS OSGEP XPO1 SNAPC3 PLA2G6 ITPKC HOXB7 KMT2E
AREG GAR1 ANKS1B TRIM25 FEV SNAPC5 PPIE HNRNPU PRPF31 CASP8AP2 SRSF4 BOLA3 SRCAP ZBTB1 HMBOX1 ZFHX3 MSANTD1 RERE FYTTD1 KAT6A EIF3E HIPK2 UBE2O UBASH3A GTF2H4
THRB TBXA2R CREBBP ZNF395 MRE11 SERPINB13 MDC1 YTHDC1 SAP18 HBP1 PRKAA1 GTF2H2 SEC14L3 SUMO1 ZBTB20 INO80 SCRT1 IFI16 DHX15 MSX2 NSRP1 RPAIN CRTC1 EHMT1 CDC5L
ADPRS ESRP1 SGK1 NMNAT1 GRK5 ZNF451 PALM2AKAP2 PIR GCNA UBXN7 SLC28A1 INO80B SRSF8 IVL PLAGL1 BRD2 KANSL1 TCF7 MECOM SLU7 PLRG1 MYO1E HNRNPA2B1 SATB1 CALCOCO2
BECN1 SNRNP70 SBF1 SAGE1 U2AF1 GPATCH2 ZNF350 SUDS3 PSMB7 HOXD3 DDX46 POLE2 MORF4L1 EP400 DDX42 RGS14 CRY2 WBP4 HCFC2 TINF2 HOXC10 TERF2 RBM11 EFTUD2 CTCFL
DHX8 NUAK2 TERT BARD1 MYCT1 PRPF3 INCA1 UHMK1 TCIM TOE1 CREBRF RGS10 SAP130 OTP SON PRP4K NR3C1 TERF2IP HIF1A PABIR1 CENPT INTS13 UIMC1 PTK6 ECT2
RBM15B TPP2 CDK9 FOXC2 RMI2 CENPI H2AX MKNK2 CIRSR U2AF2 XRRA1 HABP4 SIMC1 NSMCE4A SERPINA2 DTX1 PTPN23 HEXIM2 SDCBP2 SGO2 CARD16 IKBKE F8A2 LSG1 DNAJC11
ATPAF2 WDFY3 TOPORS PHPT1 ATF7IP THOC1 AAGAB LYRM4 SP100 ABHD17A CDC14A MAPK14 RSRC1 HOXA6 SNW1 POU6F1 PPP1R8 DDX39B INTS7 SP3 NELFE RETREG1 CLK3 RMI1 USP36
CWC22 EEF1AKMT2 AKAP17A CHD3 SNRPA1 PNN HOXA4 CDC40 THOC6 PRDM8 ACTN4 DYRK1A STK4 TIMM50 TENM1 MOCS2 PRPF4 KNL1 ARGLU1 DACH1 BRCA1 MRPL36 LPAR4 SF3B2 SRSF7
POLR3G LIMK1 DGKZ HELB HECTD1 CDT1 TCERG1 PRKCA TEPSIN PPP1R16B HEATR5B NME8 ESX1 SKI TOP3A ADAMTS4 UNC45A RNF4 PARP11 ELL RPN2 CHD6 GTF3C6 RNF112 CHFR
ATRX ELF2 GFI1 TFIP11 KIF18B HP1BP3 MAMLD1 FANCD2 SRSF1 EAPP AIRE PIP5K1A ZPR1 TMEM179B RBBP6 POLR1B RREB1 FBLL1 SNRPB2 HSPB3 SDE2 GEMIN6 LSM10 PSPC1 PTPRH
AMER1 SETBP1 SMU1 FIBP OIP5 POLDIP3 CWC25 EPC1 ATMIN SART3 MSL1 NUFIP2 CMYA5 WT1 NUP98 NAMPT PLCB1 PML GCAT SMC4 PPP1R10 SFPQ FASN PARN LUC7L3
HIKESHI TRIP12 CCNB3 ITGB1BP1 DENND1B NR0B1 ZC3H14 F8A3 BCL6 CBX1 SREK1 SARNP LRCH4 RBM4 EPB41 FTO NOP10 FOXF2 SH3BGRL3 RBM10 CSNK2A2 DHX9 USP15 FLII API5
CCNDBP1 SRSF10 FMR1 BNIP3L FAM107A HSF4 PMEPA1 RORC RB1 SF3A3 PLEKHH2 HDAC4 FAAP20 CENPC TRIM16 MAGEA2B POLK PRKN TP53INP2 THAP7 FAM76A ALKBH5 CORIN RNF32 EHMT2
NPHP4 WTAP DYRK3 CD2BP2 CDPF1 ARIH1 PARP1 THRAP3 HNRNPM TRIP11 AFF3 NELFA MBD1 SRSF2 SIRT1 ELL3 TCF12 ZMYM2 SYNPO2L ERCC6 USH1G EYA1 ANGEL2 EPOR PRPF19
CSNK2B
